Gene set: bag1
Organism: Homo sapiens
Source: Harmonizome dataset GeneRIF Biological Term Annotations
Set type: biological term
Association: gene-biological term associations from literature-supported statements describing functions of genes
Measurement: association by literature curation
BCL2-associated athanogene. The oncogene BCL2 is a membrane protein that blocks a step in a pathway leading to apoptosis or programmed cell death. The protein encoded by this gene binds to BCL2 and is referred to as BCL2-associated athanogene. It enhances the anti-apoptotic effects of BCL2 and represents a link between growth factor receptors and anti-apoptotic mechanisms. Multiple protein isoforms are encoded by this mRNA through the use of a non-AUG (CUG) initiation codon, and three alternative downstream AUG initiation codons. A related pseudogene has been defined on chromosome X. [provided by RefSeq, Feb 2010] (NCBI Entrez Gene Database, 573)

Genes (36):
- BAG1 (BAG cochaperone 1)
- BAG2 (BAG cochaperone 2)
- BAG3 (BAG cochaperone 3)
- BCL2 (BCL2 apoptosis regulator)
- CASP3 (caspase 3)
- CD24 (CD24 molecule)
- CTCFL (CCCTC-binding factor like)
- DNAJA2 (DnaJ heat shock protein family (Hsp40) member A2)
- DNMT1 (DNA methyltransferase 1)
- DNMT3B (DNA methyltransferase 3 beta)
- ERBB2 (erb-b2 receptor tyrosine kinase 2)
- ERCC1 (ERCC excision repair 1, endonuclease non-catalytic subunit)
- ESR1 (estrogen receptor 1)
- ESR2 (estrogen receptor 2)
- HSPA1A (heat shock protein family A (Hsp70) member 1A)
- HSPA5 (heat shock protein family A (Hsp70) member 5)
- HSPA8 (heat shock protein family A (Hsp70) member 8)
- HSPH1 (heat shock protein family H (Hsp110) member 1)
- IGFBP3 (insulin like growth factor binding protein 3)
- MAPT (microtubule associated protein tau)
- MCL1 (MCL1 apoptosis regulator, BCL2 family member)
- MMP2 (matrix metallopeptidase 2)
- MMP7 (matrix metallopeptidase 7)
- MYC (MYC proto-oncogene, bHLH transcription factor)
- PARK7 (Parkinsonism associated deglycase)
- PARP1 (poly(ADP-ribose) polymerase 1)
- PCBP1 (poly(rC) binding protein 1)
- PIGF (phosphatidylinositol glycan anchor biosynthesis class F)
- PPP1R15A (protein phosphatase 1 regulatory subunit 15A)
- PTBP1 (polypyrimidine tract binding protein 1)
- RAF1 (Raf-1 proto-oncogene, serine/threonine kinase)
- RB1 (RB transcriptional corepressor 1)
- TGFB1 (transforming growth factor beta 1)
- TNNI2 (troponin I2, fast skeletal type)
- TP53 (tumor protein p53)
- TP73 (tumor protein p73)
